D-glucose:sodium symporter activity
Sus scrofa, Gene Ontology annotations

Enables the transfer of a solute or solutes from one side of a membrane to the other according to the reaction: D-glucose(out) + Na+(out) = D-glucose(in) + Na+(in).

Identifier: GO:0005412
Synonyms: glucose:sodium symporter activity; sodium/glucose symporter activity
Parent terms: is a carbohydrate:monoatomic cation symporter activity; is a solute:sodium symporter activity; is a D-glucose transmembrane transporter activity
Child terms with annotated genes: low-affinity D-glucose:sodium symporter activity (1)
Aspect: molecular function
Evidence codes: EXP inferred from experiment; IBA biological aspect of ancestor; IDA direct assay; IEA electronic annotation; ISS sequence or structural similarity

Genes annotated directly (5):
- SLC5A1 (solute carrier family 5 member 1): enables, ISS; IBA; IEA
- SLC5A11 (solute carrier family 5 member 11): enables, ISS
- SLC5A2 (solute carrier family 5 member 2): enables, IBA
- SLC5A3 (solute carrier family 5 member 3): enables, IEA
- SLC5A4 (solute carrier family 5 member 4): enables, EXP PMID:13130073; IDA PMID:8077195
